# Hs-578-T

Organism: Homo sapiens
Source: Harmonizome dataset Sanger Dependency Map Cancer Cell Line Proteomics
Set type: cell line
Association: gene-cell line associations by differential expression of genes across cell lines
Measurement: protein expression by mass spectrometry

cell line derived from Breast Carcinoma Tumour (Cell Model Passports, SIDM00135)

Higher abundance (98):
AASTH16, ACTBL2, ANKH, ARHGAP29, ATG9A, BNIP1, BNIP3L, CALD1, CALU, CEMIP, CENPF, CIZ1, COL4A2, COL6A1, COL6A2, COL6A3, COL8A1, CYB5R3, DAB2, DERL1, DNM1, EHD2, EMILIN1, ERCC6, EXOC1,
FAM162A, FANCI, FBLN1, FHL1, FN1, GEMIN6, HINT3, HSPA5, HSPG2, IGFBP3, IGFBP7, IL17F, ITGA5, LAS1L, LMAN1, LOC105371212, LOX, LOXL2, LTBP1, MARK2, MICB, MIR3179-1, MRPS18C, MYH11, MYH14,
MYH9, MYL6, MYL9, NCAPD3, NEK5, NEXN, OARD1, OXNAD1, P3H1, P4HA1, P4HA2, PDIA5, PHF3, PICALM, PLOD1, PNPLA6, POFUT2, POSTN, PPL, PTGFRN, PVR, PXDN, RAB2A, RGS22, RGS3,
RND3, RPS6KA3, RRAS, RRM1, SAR1B, SEC61A1, SEC61B, SERPINB3, SFSWAP, SLC39A14, SLC4A7, SUN2, TAGLN, TCF12, TGFBI, THY1, TMEM214, TMX3, TPM1, TPM2, TPM4, USE1, VPS16

Lower abundance (98):
- ZNF687 (zinc finger protein 687)
- TSNAX (translin associated factor X)
- GTF3C3 (general transcription factor IIIC subunit 3)
- COX6B1 (cytochrome c oxidase subunit 6B1)
- CHD4 (chromodomain helicase DNA binding protein 4)
- NDUFA6 (NADH:ubiquinone oxidoreductase subunit A6)
- PGM2 (phosphoglucomutase 2)
- BLOC1S1 (biogenesis of lysosomal organelles complex 1 subunit 1)
- C1D (C1D nuclear receptor corepressor)
- RIF1 (replication timing regulatory factor 1)
- C9orf78 (chromosome 9 open reading frame 78)
- RBM34 (RNA binding motif protein 34)
- DDX5 (DEAD-box helicase 5)
- ROCK1 (Rho associated coiled-coil containing protein kinase 1)
- SMNDC1 (survival motor neuron domain containing 1)
- LOC101060177
- NDUFB1 (NADH:ubiquinone oxidoreductase subunit B1)
- GPRIN1 (G protein regulated inducer of neurite outgrowth 1)
- TIMM8A (translocase of inner mitochondrial membrane 8A)
- DCTPP1 (dCTP pyrophosphatase 1)
- ERAL1 (Era like 12S mitochondrial rRNA chaperone 1)
- AP1S1 (adaptor related protein complex 1 subunit sigma 1)
- SMARCA5 (SNF2 related chromatin remodeling ATPase 5)
- CPNE2 (copine 2)
- NKRF (NFKB repressing factor)
- NEK9 (NIMA related kinase 9)
- ELP3 (elongator acetyltransferase complex subunit 3)
- SEC23IP (SEC23 interacting protein)
- TSFM (Ts translation elongation factor, mitochondrial)
- SLC20A1 (solute carrier family 20 member 1)
- ZC3H11A (zinc finger CCCH-type containing 11A)
- NACA2 (nascent polypeptide associated complex subunit alpha 2)
- ABCB8 (ATP binding cassette subfamily B member 8)
- POLD2 (DNA polymerase delta 2, accessory subunit)
- PTRHD1 (peptidyl-tRNA hydrolase domain containing 1)
- PGAM5 (PGAM family member 5, mitochondrial serine/threonine protein phosphatase)
- AGO2 (argonaute RISC catalytic component 2)
- UBR7 (ubiquitin protein ligase E3 component n-recognin 7)
- CASP1 (caspase 1)
- MDP1 (magnesium dependent phosphatase 1)
- CKB (creatine kinase B)
- PAF1 (PAF1 component of Paf1/RNA polymerase II complex)
- THOC3 (THO complex subunit 3)
- TAF15 (TATA-box binding protein associated factor 15)
- PRDM10 (PR/SET domain 10)
- UBE2O (ubiquitin conjugating enzyme E2 O)
- HSPA14 (heat shock protein family A (Hsp70) member 14)
- MRPL27 (mitochondrial ribosomal protein L27)
- JUP (junction plakoglobin)
- MRPS11 (mitochondrial ribosomal protein S11)
- MBD1 (methyl-CpG binding domain protein 1)
- NDUFA5 (NADH:ubiquinone oxidoreductase subunit A5)
- CNBP (CCHC-type zinc finger nucleic acid binding protein)
- RPL37 (ribosomal protein L37)
- POLR2C (RNA polymerase II subunit C)
- USP47 (ubiquitin specific peptidase 47)
- CLDN12 (claudin 12)
- ANKFY1 (ankyrin repeat and FYVE domain containing 1)
- COX5B (cytochrome c oxidase subunit 5B)
- FMNL3 (formin like 3)
- TOMM6 (translocase of outer mitochondrial membrane 6)
- ZDHHC5 (zDHHC palmitoyltransferase 5)
- METAP1 (methionyl aminopeptidase 1)
- POLR2K (RNA polymerase II, I and III subunit K)
- PPM1A (protein phosphatase, Mg2+/Mn2+ dependent 1A)
- EHMT2 (euchromatic histone lysine methyltransferase 2)
- TRIM28 (tripartite motif containing 28)
- BAZ1B (bromodomain adjacent to zinc finger domain 1B)
- AASS (aminoadipate-semialdehyde synthase)
- NDUFB7 (NADH:ubiquinone oxidoreductase subunit B7)
- PVOP2 (Pelvic organ prolapse, susceptibility to, 2)
- NDUFS4 (NADH:ubiquinone oxidoreductase subunit S4)
- CDK1 (cyclin dependent kinase 1)
- RBM4 (RNA binding motif protein 4)
- DDX51 (DEAD-box helicase 51)
- ZCCHC8 (zinc finger CCHC-type containing 8)
- LRWD1 (leucine rich repeats and WD repeat domain containing 1)
- CBX3 (chromobox 3)
- MIS18A (MIS18 kinetochore protein A)
- HIP1 (huntingtin interacting protein 1)
- MEPCE (methylphosphate capping enzyme)
- UBE2S (ubiquitin conjugating enzyme E2 S)
- PPIL1 (peptidylprolyl isomerase like 1)
- CPSF2 (cleavage and polyadenylation specific factor 2)
- RABEP2 (rabaptin, RAB GTPase binding effector protein 2)
- NMD3 (NMD3 ribosome export adaptor)
- UAP1L1 (UDP-N-acetylglucosamine pyrophosphorylase 1 like 1)
- TIMM8B (translocase of inner mitochondrial membrane 8 homolog B)
- TSPYL1 (TSPY like 1)
- HDHD2 (haloacid dehalogenase like hydrolase domain containing 2)
- ECHDC1 (ethylmalonyl-CoA decarboxylase 1)
- USF1 (upstream transcription factor 1)
- RREB1 (ras responsive element binding protein 1)
- CPSF3 (cleavage and polyadenylation specific factor 3)
- MSI2 (musashi RNA binding protein 2)
- ZFAND6 (zinc finger AN1-type containing 6)
- XYLT1 (xylosyltransferase 1)
- HAT1 (histone acetyltransferase 1)

Link: https://cellmodelpassports.sanger.ac.uk/passports/SIDM00135
